Gene set: brown adipose tissue
Species: Homo sapiens
Database: Harmonizome dataset TISSUES Curated Tissue Protein Expression Evidence Scores
Description: A mammalian heat-producing tissue occurring especially in human newborns and in hibernators. (BRENDA Tissue and Enzyme Source Ontology, BTO_0000156)
Set type: tissue
Association: protein-tissue associations by integrating evidence from manual literature curation
Measurement: association by literature curation

Genes (32):
- AOC3 (amine oxidase copper containing 3)
- ACACA (acetyl-CoA carboxylase alpha)
- GNAI1 (G protein subunit alpha i1)
- ANXA5 (annexin A5)
- ACP1 (acid phosphatase 1)
- SDHA (succinate dehydrogenase complex flavoprotein subunit A)
- UQCRC1 (ubiquinol-cytochrome c reductase core protein 1)
- GNAS (GNAS complex locus)
- RRAS (RAS related)
- HSPD1 (heat shock protein family D (Hsp60) member 1)
- EHD2 (EH domain containing 2)
- PLIN1 (perilipin 1)
- ACAA2 (acetyl-CoA acyltransferase 2)
- CD36 (CD36 molecule (CD36 blood group))
- PARVA (parvin alpha)
- C6orf89 (chromosome 6 open reading frame 89)
- ANXA6 (annexin A6)
- ASB14 (ankyrin repeat and SOCS box containing 14)
- DGAT2 (diacylglycerol O-acyltransferase 2)
- THAP1 (THAP domain containing 1)
- ACAT1 (acetyl-CoA acetyltransferase 1)
- ALDH2 (aldehyde dehydrogenase 2 family member)
- RSU1 (Ras suppressor protein 1)
- TPRA1 (transmembrane protein adipocyte associated 1)
- HADHB (hydroxyacyl-CoA dehydrogenase trifunctional multienzyme complex subunit beta)
- CS (citrate synthase)
- ATP5F1B (ATP synthase F1 subunit beta)
- MRAP (melanocortin 2 receptor accessory protein)
- PNPLA8 (patatin like domain 8, phospholipase A2)
- UCP1 (uncoupling protein 1)
- SH3GLB2 (SH3 domain containing GRB2 like, endophilin B2)
- CAV1 (caveolin 1)
